Organism: Rattus norvegicus
Source: Alliance of Genome Resources disease annotations
Evidence codes: IEA electronic annotation

Associated genes (1):
- Trim2 (tripartite motif-containing 2): implicated via orthology, IEA based on TRIM2 (Hsa)

Disease: Charcot-Marie-Tooth disease type 2R
A Charcot-Marie-Tooth disease type 2 that has material basis in homozygous or compound heterozygous mutation in the TRIM2 gene on chromosome 4q.
Identifier: DOID:0110161
Synonyms: CHARCOT-MARIE-TOOTH DISEASE, AXONAL, AUTOSOMAL RECESSIVE, TYPE 2R; Charcot-Marie-Tooth disease, axonal, type 2R; CHARCOT-MARIE-TOOTH NEUROPATHY, AXONAL, TYPE 2R; Charcot-Marie-Tooth neuropathy, type 2R; CMT2R
Parent terms: is a Charcot-Marie-Tooth disease type 2; is a autosomal recessive disease
